Gene set: Subiculum, dorsal part, pyramidal layer
Species: Mus musculus (genes given as human orthologs)
Database: Harmonizome dataset Allen Brain Atlas Adult Mouse Brain Tissue Gene Expression Profiles
Set type: tissue
Association: gene-tissue associations by differential expression of gene across tissues
Measurement: gene expression by in situ hybridization

High expression (274):
GPR161, PABPC5, EXOC6B, SSTR4, NDST3, TRDMT1, ARHGAP12, ZNF260, BRD9, ZRANB3, KCTD13, PHF7, SNX25, SYT14, SLC8A1, LACC1, PUS7L, RIPOR1, CACNG8, ALOX12B, HUNK, YRDC, HNRNPK, NFKBIZ, NR3C2,
ERN2, NDST4, EPHA6, TMEM200A, ZHX1, DNAH9, SNX30, BRAF, PIK3R2, HEBP1, TFDP2, KLK8, ARL15, BHLHE40, ICA1, HAGH, SH3RF1, TSPAN13, PEX5L, PLPP6, MAN1A1, ENTREP2, GPD2, SPINK8, IQGAP2,
LRP1, NDUFAF8, CLCN2, UBE2E2, FCRL1, CATSPERD, RAB8B, ARL13A, ATP1B1, NMT1, GPT2, MICAL2, PDLIM1, ZDHHC23, MTMR1, CHRNA9, CPB1, NRP1, SLC14A2, TAOK1, PSMC3, GALNT9, DLG3, CLDN23, KPNA4,
ACOT13, USP25, MIA2, GRIN2A, SLC9A2, PKP2, LXN, MRGPRX1, OR1N2, SEPTIN9, LYST, HCN1, CHRD, LARP6, KANSL1L, WDR19, IGFBP4, C17orf67, TLE1, TRIM65, PRRG4, EPS15, CDC42SE1, TWF2, TRPC4,
ZNF382, CLOCK, LCT, GNAQ, MYADM, NSMCE3, PTPRN2, CNKSR2, TUB, FRMPD4, SLIT3, FIBCD1, EPHA7, SLC24A2, CAMTA2, NEUROD6, SORT1, SEC11A, RGS14, ADCY9, GTPBP2, RXFP1, OCIAD2, PLPPR4, CEACAM19,
SF3B1, B3GNT1, CCN3, ROCK2, RHCG, BMS1, RAMP1, NDEL1, MATN2, VPS29, SIPA1L3, ECHDC2, RB1, PEDS1, LDB2, IRAG2, ZSWIM5, DDHD2, ATP2B1, TBC1D1, SERTM1, DLGAP4, KREMEN1, TRIAP1, FBXW5,
NUDT19, STRN4, STX11, ARPC3, PRRC1, GNPTAB, ETF1, CHCHD5, SEMA3E, ROR1, FEZF2, CTTN, NEK8, KIF1C, MARCHF9, NDUFAF3, AKT3, ZNF226, SMYD5, H1-6, HIGD2A, KCNJ6, XTBD1, KBTBD7, MAN2A1,
ZDHHC11, TIMM13, CADM2, STXBP5L, LRP4, ZBTB16, CYRIB, FAM131A, PCNX2, LRFN2, CSTF2T, MYLIP, MED24, ABI1, CD55, RUNX2, CERS1, NSUN7, DTWD1, MMD, ROGDI, CNIH2, THBS4, TMEM167B, IFT20,
PIP4K2C, WASF1, LRATD1, PLCL2, GOLM2, LIPK, MRPL30, STAC, GMPPB, YBX3, AASDH, DOCK4, ZDHHC2, KCNJ3, CPOX, ZDHHC7, EPHX2, MLF2, SCAI, RCHY1, NCBP1, SEC23IP, KDM4C, HPCA, PLCB2,
TNFAIP6, GRPEL2, CCK, PLPBP, MLLT10, CBR4, ELFN2, DSCAML1, DUSP4, PPP3CB, PFN1, TMEM8B, PPM1E, BCL11B, PRRG1, SNX15, ETV5, KSR1, SH3BP5, ACTG2, UBXN2B, ETV1, ELOVL7, DYNLL1, RNF141,
TMEFF1, ADNP2, KIAA1191, GTF3A, SMPD3, ELMO2, SULF2, FOXG1, KBTBD2, PDS5A, DIS3L2, DRD5, SRSF7, GALNT18, DKK3, SFMBT1, EIF3L, CPLX3, FBXL5, RAPGEF5, CDH24, DPH1, NEMP1, DAPK1

Low expression (222):
ZDHHC19, EPHX3, ETFBKMT, CDK5, DMRTA1, PLPP4, DOK7, CMTM7, GPR153, CCDC182, C1QTNF3, SMO, DPY19L4, DTNA, ART3, CYTIP, S100A6, HAUS4, POPDC2, OR2T6, CYP39A1, EPPIN-WFDC6, TCEAL7, FAM174C, CDHR2,
APOBEC4, NAT8, LILRB4, MICAL3, ABRACL, NKAIN2, PEAR1, TAF4B, GOLGA4, PXK, LOC100132146, SFRP2, GRIA4, CRABP1, PLIN1, NUDT7, PDP2, S100G, IRX4, HFM1, STEAP1, FGF4, PLEK, PIGV, ASB12,
ANKRD2, TSPEAR, CD48, STK31, PLAC8L1, RRAD, OR7A17, HPCAL1, ALKBH1, MMRN2, TAS2R7, VWA5B2, HACD4, CSDC2, TAS2R46, SMPX, PIERCE1, TMEM145, TREX2, SMARCA2, SPATA22, C16orf95, STPG4, SYNC, POLK,
HTR7, ZCCHC4, ZNF518A, UGT2B17, NCAPG, GJA8, ZNF618, ANKRD6, CCR3, KYAT1, CUX2, ASB10, HEXD, ZNF658, TMEM121, ESYT3, PAG1, CAVIN1, GSTCD, TSPAN4, GPR68, POU4F3, ERICH1, SLC12A4, DNAAF2,
NAPEPLD, CHML, IL21, SDR9C7, PCSK1N, SH2B2, SESN3, SYT6, TRPM1, LYPD8, GLOD5, ECE2, OTOF, MORC4, SHISA9, C10orf90, TMCO5A, SNX8, CALB2, DCK, OGFOD3, CRLS1, SACK1E, CDC6, WBP2NL,
SPACA1, PLCH1, FAM151B, NGB, NRG2, PRKG2, NKAIN3, FXYD3, PTGR1, HNF1A, TMEM52, CDKN2A, ANO6, CIMIP6, CRISP2, IDO1, ADGRF3, ETNPPL, FAM219B, ACSL5, PROKR2, GRIN3B, PEBP4, FAM227B, PADI4,
KRT26, EPHA8, ZNF217, DCT, CLHC1, MCM9, NAT1, BRME1, MBD3L1, SLBP, LGR5, BPIFA2, TRIM50, ELAPOR2, PDE6D, CAMK2D, FAM20C, GABRG1, FAAP20, TSPAN32, NMUR1, ISOC1, PENK, DNAH7, C1orf50,
LRCH1, GARIN2, C5AR2, ANXA5, RASA4, SGSM1, EVA1B, RNF224, ZNF598, CAST, LCA5L, ITGA3, PTER, UBE2E1, ASF1B, TLN1, KLHL25, ALS2CL, IFIT1, BLTP2, ELP3, CCL11, TAGLN3, TRMT10A, ENPEP,
CAPN5, PEG10, ARHGAP30, ACER3, RUFY4, ERICH6, RNASE6, ITGA2B, MESD, CBLN4, KBTBD11, GPR141, POLD2, MBIP, NDP, TEX22, MAPK1IP1L, BTG4, SELENOV, RAB32, SLC12A3, TMEM171
